Organism: Homo sapiens
Source: Enrichr library Elsevier Pathway Collection
Set type: genes taking part in a curated pathway
Resource: http://www.transgene.ru/disease-pathways/

Genes (13):
SHANK2, SHARPIN, GRM5, DLG4, GRM1, CTTN, SHANK1, GKAP1, SPTAN1, SPTBN1, SHANK3, GRIP1, HOMER1

Set: Phelan-McDermid Syndrome
